NONSYNDROMIC CLEFT LIP WITH CLEFT PALATE
Homo sapiens, Enrichr library GWAS Catalog 2025

Set type: genes mapped to variants associated with a trait
Resource: https://www.ebi.ac.uk/gwas

Genes (28):
ABCA4, ADCY9, COL8A1, CREBBP, CYRIA, DCAF4L2, FAABTP, FGF10, FGFR1, GADD45G, GOSR2, GSC, IRF6, KRT18, MAFB, MSX1, MYC, NOG, NTN1, PAX7, PTCH1, RAD54B, RPS26, SPRY2, TAF1B,
UTP25, VAX1, VIRMA
